Organism: Homo sapiens
Source: Harmonizome dataset PFOCR Pathway Figure Associations 2024
Set type: pathway
Association: protein-pathway associations extracted from figures in published literature
Measurement: association by literature curation

Genes (23):
- ACYP1 (acylphosphatase 1)
- ACYP2 (acylphosphatase 2)
- ALDOA (aldolase, fructose-bisphosphate A)
- ALDOB (aldolase, fructose-bisphosphate B)
- ALDOC (aldolase, fructose-bisphosphate C)
- ENO1 (enolase 1)
- ENO2 (enolase 2)
- FBP1 (fructose-bisphosphatase 1)
- FBP2 (fructose-bisphosphatase 2)
- GAPDH (glyceraldehyde-3-phosphate dehydrogenase)
- GCK (glucokinase)
- GPI (glucose-6-phosphate isomerase)
- HK2 (hexokinase 2)
- PFKFB3 (6-phosphofructo-2-kinase/fructose-2,6-biphosphatase 3)
- PFKL (phosphofructokinase, liver type)
- PFKM (phosphofructokinase, muscle)
- PFKP (phosphofructokinase, platelet)
- PGAM1 (phosphoglycerate mutase 1)
- PGAM2 (phosphoglycerate mutase 2)
- PGK1 (phosphoglycerate kinase 1)
- PGK2 (phosphoglycerate kinase 2)
- PKLR (pyruvate kinase L/R)
- TPI1 (triosephosphate isomerase 1)

Gene set: PMC2673422__F6
Hypoxia-invoked response of the glycolysis gene network (Pathway Figure Optical Character Recognition, )
Study: PMC2673422
Link: https://pfocr.wikipathways.org/figures/PMC2673422__F6.html
